Organism: Danio rerio
Source: FishEnrichr library Phenotype GeneRIF Predicted zscore
Set type: genes predicted for the term from their co-expression with genes already linked to it

Genes (77):
- smad7 (SMAD family member 7)
- tcf21 (transcription factor 21)
- dnaaf11 (dynein axonemal assembly factor 11)
- rasgef1ba (RasGEF domain family, member 1Ba)
- sdc4 (syndecan 4)
- fosab (Fos proto-oncogene, AP-1 transcription factor subunit b)
- hsp70.3 (heat shock cognate 70-kd protein, tandem duplicate 3)
- gna13a (G protein subunit alpha 13a)
- crispld2 (cysteine rich secretory protein LCCL domain containing 2)
- cxcl8a (C-X-C motif chemokine ligand 8a)
- musk (muscle, skeletal, receptor tyrosine kinase)
- myod1 (myogenic differentiation 1)
- nocta (nocturnin a)
- cdx1b (caudal type homeobox 1 b)
- aicda (activation induced cytidine deaminase)
- kcnip3b (potassium voltage-gated channel interacting protein 3b)
- casp8 (caspase 8, apoptosis-related cysteine peptidase)
- ntrk3a (neurotrophic tyrosine kinase, receptor, type 3a)
- rab6a (RAB6A, member RAS oncogene family)
- bcl2a (BCL2 apoptosis regulator a)
- spry4 (sprouty homolog 4 (Drosophila))
- egfra (epidermal growth factor receptor a (erythroblastic leukemia viral (v-erb-b) oncogene homolog, avian))
- csrp1a (cysteine and glycine rich protein 1a)
- cyp21a2 (cytochrome P450 family 21 subfamily A member 2)
- crb3a (crumbs cell polarity complex component 3a)
- spns2 (SPNS lysolipid transporter 2, sphingosine-1-phosphate)
- mul2 (mitochondrial E3 ubiquitin protein ligase 2)
- vegfd (vascular endothelial growth factor D)
- reep6 (receptor accessory protein 6)
- draxina (dorsal inhibitory axon guidance protein a)
- pmaip1 (phorbol-12-myristate-13-acetate-induced protein 1)
- sim1a (SIM bHLH transcription factor 1a)
- amh (anti-Mullerian hormone)
- avpr1ab (arginine vasopressin receptor 1Ab)
- cldn15lb (claudin 15-like b)
- rxfp1 (relaxin family peptide receptor 1)
- opn4xb (opsin 4xb)
- socs3a (suppressor of cytokine signaling 3a)
- il6 (interleukin 6 (interferon, beta 2))
- esr2b (estrogen receptor 2b)
- tnfrsf1a (tumor necrosis factor receptor superfamily, member 1a)
- lhcgr (luteinizing hormone/choriogonadotropin receptor)
- tafazzin (tafazzin, phospholipid-lysophospholipid transacylase)
- nr5a1a (nuclear receptor subfamily 5, group A, member 1a)
- mtf1 (metal-regulatory transcription factor 1)
- soat2 (sterol O-acyltransferase 2)
- csf3a (colony stimulating factor 3 (granulocyte) a)
- tnfa (tumor necrosis factor a (TNF superfamily, member 2))
- myog (myogenin)
- cc2d2a (coiled-coil and C2 domain containing 2A)
- ldb2a (LIM domain binding 2a)
- fgfrl1b (fibroblast growth factor receptor like 1b)
- tnfb (tumor necrosis factor b (TNF superfamily, member 2))
- pcdh15a (protocadherin-related 15a)
- mef2cb (myocyte enhancer factor 2cb)
- wt1b (WT1 transcription factor b)
- scube1 (signal peptide, CUB domain, EGF-like 1)
- lef1 (lymphoid enhancer binding factor 1)
- fosl2 (FOS like 2, AP-1 transcription factor subunit)
- egr1 (early growth response 1)
- gpr84 (G protein-coupled receptor 84)
- p2rx3a (purinergic receptor P2X, ligand-gated ion channel, 3a)
- marchf8 (membrane-associated ring finger (C3HC4) 8)
- rdh1 (retinol dehydrogenase 1)
- tfpi2 (tissue factor pathway inhibitor 2)
- gadd45ba (growth arrest and DNA damage inducible beta a)
- abrab (actin binding Rho activating protein b)
- zdhhc16a (zDHHC palmitoyltransferase 16a)
- galr2b (galanin receptor 2b)
- srgap2 (SLIT-ROBO Rho GTPase activating protein 2)
- tgfb1a (transforming growth factor, beta 1a)
- il4 (interleukin 4)
- cyp17a1 (cytochrome P450 family 17 subfamily A member 1)
- tbx15 (T-box transcription factor 15)
- nphs1 (NPHS1 adhesion molecule, nephrin)
- gdnfa (glial cell derived neurotrophic factor a)
- jdp2b (Jun dimerization protein 2b)

Gene set: cellular response to growth factor stimulus
